# elastic fiber

Organism: Bos taurus
Source: Gene Ontology annotations
Aspect: cellular component
Evidence codes: IDA direct assay; IEA electronic annotation

An supramolecular fiber that consists of an insoluble core of polymerized tropoelastin monomers and a surrounding mantle of microfibrils. Elastic fibers provide elasticity and recoiling to tissues and organs, and maintain structural integrity against mechanical strain.

Genes annotated directly (5):
- ELN (elastin): located in, IDA PMID:8524260; IEA
- EFEMP2 (EGF containing fibulin extracellular matrix protein 2): located in, IEA
- MFAP4 (microfibril associated protein 4): located in, IDA (part of aorta) PMID:10424889; IEA
- FBLN1 (fibulin 1): located in, IEA
- LTBP2 (latent transforming growth factor beta binding protein 2): located in, IDA PMID:8524260

Further genes annotated to more specific terms (19):
FBLN2 MFAP5 HSPG2 TGFBI FBN1 LAMA1 FBN2 MFAP1 EMILIN1 MMRN1 COL6A1 COL6A2 EMILIN2 COL16A1 MFAP2 THSD4 LTBP1 LTBP3 FBN3

Identifier: GO:0071953
Synonyms: elastic fibre; elastin fiber
Parent terms: is a supramolecular fiber; part of non-collagenous component of interstitial matrix
Child terms with annotated genes: microfibril (18); EMILIN complex (2); multimerin complex (1)
